# Cancer stem cell, Bladder, Bladder Cancer

Organism: Homo sapiens
Source: CellMarker 2.0
Tissue: Bladder
Condition: Bladder Cancer

Marker genes (11):
- CD44v6: experiment (PMID 18608209)
- ALDH1A1 (aldehyde dehydrogenase 1 family member A1): reported as ALDH1; experiment (PMID 25843691)
- KRT20 (keratin 20): reported as CK20; review (PMID 27640754)
- CD24 (CD24 molecule): experiment (PMID 24631171)
- CD44 (CD44 molecule (IN blood group)): experiment (PMID 24631171); review (PMID 27640754)
- PROM1 (prominin 1): reported as CD133; experiment (PMID 24649144, 26945449)
- KRT5 (keratin 5): reported as CK5; review (PMID 27640754)
- ETFA (electron transfer flavoprotein subunit alpha): reported as EMA; experiment (PMID 18608209)
- CD47 (CD47 molecule): experiment (PMID 24631171)
- SOX2 (SRY-box transcription factor 2): experiment (PMID 28793245)
- POU5F1 (POU class 5 homeobox 1): reported as OCT4; experiment (PMID 26945449)

Papers: Bladder cancer initiating cells (BCICs) are among EMA-CD44v6+ subset: novel methods for isolating undetermined cancer stem (initiating) cells. Cancer investigation 2008 (PMID 18608209) | Expression and prognostic significance of cancer stem cell markers CD24 and CD44 in urothelial bladder cancer xenografts and patients undergoing radical cystectomy. Urologic oncology 2014 (PMID 24631171) | Cancer stem cell-like characteristics of a CD133(+) subpopulation in the J82 human bladder cancer cell line. Molecular and clinical oncology 2013 (PMID 24649144) | Aldehyde dehydrogenase 1 (ALDH1) expression is associated with a poor prognosis of bladder cancer. Cancer epidemiology 2015 (PMID 25843691) | Expression of Cancer Stem Cell Markers OCT4 and CD133 in Transitional Cell Carcinomas. Applied immunohistochemistry & molecular morphology : AIMM 2016 (PMID 26945449) | CD44: More than a mere stem cell marker. The international journal of biochemistry & cell biology 2016 (PMID 27640754) | SOX2 Is a Marker for Stem-like Tumor Cells in Bladder Cancer. Stem cell reports 2017 (PMID 28793245)
